Gene set: Blood_CT2_CD4 naive
Species: Homo sapiens
Database: Harmonizome dataset HuBMAP ASCT+B Augmented with RNA-seq Coexpression
Set type: cell type
Association: gene-cell type associations from curated genetic association studies
Measurement: association by various assays and literature curation

Genes (10):
AQP3, CCR7, CD3D, CD4, CD40LG, CD8A, IL7R, LTB, NCOR2, TRAT1
